Transcription factor: HSF4 (heat shock transcription factor 4)
Species: Homo sapiens
Database: ChEA3 tissue library, endocrine glands
Content: genes co-expressed with the factor in samples of this tissue

Co-expressed genes (300):
KAT2A, REG1A, REG1B, MICALL2, ACAP3, CRNN, MLXIPL, MAPK8IP3, MUC6, FGF17, NPIPA1, VWA5B2, TAF1C, MATCAP1, MIB2, INS, ENGASE, ALLC, TCIRG1, GPR17, TNS2, FAM193B, TSPYL2, AKAP8L, TMEM259,
FEV, CELF3, COL22A1, GML, CHD5, INO80E, NOXA1, PNPLA7, INSRR, KLK3, KIFC2, KCNQ2, ANKRD24, SGSM2, IL17RC, ANO8, ADAMTS10, RP11-168A11.4, AHSA2P, CLASRP, KRT9, SNRNP70, RP11-665C14.1, DEFA5, ZNF692,
PILRB, TH, CRYBA2, PHOX2A, FAM156B, SST, RP5-966M1.6, SH2B1, LSP1, KRT20, GHRHR, MAN2C1, LCAT, GIGYF1, PTH1R, WHRN, MTMR9LP, PLCH2, PARP10, CROCC, CCNL2, HDAC10, TBC1D3G, ADGRB1, DMPK,
GHRH, CALY, TMEM255B, ATN1, RP11-295K3.1, PLA2G6, COL27A1, ARHGAP33, CALR4P, PLXNB3, MS4A6E, RTEL1-TNFRSF6B, BEGAIN, STARD10, TBC1D3L, TSPOAP1, RP11-231C14.4, NPIPB3, C1QTNF8, ACADVL, RTEL1, NFATC4, CCDC188, MED25, UNC5A,
PKD1, SLC16A8, RBM6, ACCS, RP11-989E6.11, ASIC4, WDR90, RHOT2, TNK2, INPPL1, GPT, ABCC8, TUBGCP6, MXD4, CSDC2, GOLGA6L9, CRP, AC138969.4, PABPN1, SFRP5, ZNF513, TMEM179, ZDHHC8, NEIL1, TBKBP1,
BAHCC1, CLCN7, TAF6L, PLEKHG5, MTND6P5, SCNN1D, D2HGDH, EML3, IFITM10, LRRC4B, NCKAP5L, PCBP4, ZMIZ2, RP11-583F2.6, TNFRSF14, PRKRIP1, PRPF40B, DBH, ANAPC2, CENPT, ENTPD6, CEACAM7, ATG16L2, LZTR1, PTGDS,
PICK1, MYL7, EME2, BRSK2, E4F1, MTND1P14, TAOK2, NISCH, CIC, TLE5, FHIP2B, ERMARD, CDK9, HEXD, RP5-967N21.2, ARFGAP1, PRR14, CHKB, DTX3, KLK4, SPTBN4, CPLX3, IDUA, LRCH4, TSC2,
PPP1R35, AAAS, WDR6, SH3GLB2, ADAM33, KMT2B, ABTB1, ZNF76, PKD1P6, USP35, HSPB6, BRSK1, GSDMD, AC009336.19, VPS9D1, INSM1, AC255361.1, PPP1R12C, MBD6, PHGR1, NSG2, APBB3, REXO1, SPEG, ADGRA1,
CAPN10, CXXC1, AGAP3, ATXN7L2, H2AB3, LUC7L, RP11-34P13.15, RPSAP22, TELO2, SHANK3, DLG4, C19orf18, EPHA8, VARS2, PBX2, MYO15B, SUPT5H, ABCC3, HDAC7, GABBR1, DCST2, SLC6A2, SYNGAP1, NECAB3, PIGQ,
LIMS2, SHC2, SPSB3, OXER1, AKAP17A, SEC14L1, MTA1, RGS11, RGL2, SRRM2, STX16, CCDC57, C1orf226, NPEPL1, NBEAL2, PHLDB1, NYAP1, TAFAZZIN, LCNL1, CHRD, PFDN6, INTS11, ME3, EXD3, NEFM,
FRS3, ZNF276, RP3-395C13.1, IL27, ULK1, SRRT, RNF112, CDK5RAP3, ACIN1, NSMF, NPIPB5, KLKB1, LENG8, AUP1, ARHGEF1, IFFO1, SPATA20, SEMA3B, KLK1, AC068724.1, FAM163B, GRK2, STAT6, DPP7, RP11-1212A22.4,
FGR, STK36, AKT1, TTLL3, AP1G2, MT-ND3, GSTM2, NCOR2, TRMT2A, RIPOR3, TEPSIN, CACNA1E, ASIC3, IZUMO4, BRAT1, ABHD17A, ZNF512B, PLCB3, DENND4B, CTIF, ACBD4, PKD1P1, RCN3, BAIAP3, CYP2D6
